PFOCR Pathways 2023
Organism: Homo sapiens
Source: Enrichr
Each entry lists genes read from a pathway figure of a published paper.

ENDOG, CAD, APAF1, BAX, FADD, BID (PMC4115279 F1)
NOTCH3, IL1B, JAG1, CSF3, CSF2, IL16 (PMC5711031 F10)
MED23, EGF, KSR1, GRB2, EGFR, SOS1 (PMC4116751 F1)
MYD88, BCR, STAT3, TLR9, TLR7 (PMC4116802 F2)
CD86, KLHL27, CD69, MICA, MICB (PMC4116803 F1)
AIMP2, CDH6, RARS1, AIMP1, FAS, MSC (PMC7729087 F4)
TLR2, MYD88, MAL, KEAP1, BTK, TLR6 (PMC4117634 F9)
ACTB, STK24, MOB4, TCP1, CCT8 (PMC4117641 F5)
CDK4, MYC, PTEN, BRAF, ARAF, GRB2, ELK1 (PMC4580658 F1)
CXCL10, CCL22, CCL2, CCL18, CCL17 (PMC4118716 F4)
MYD88, IRAK2, TRAF6, TAB3, IRAK4, TAB2 (PMC4118962 F1)
INS2, RHEB, TSC2, TSC1, RICTOR, PDK1, INS, MTOR (PMC4122349 F2)
APP, IAPP, TSC2, TSC1, MTOR, CAMKK2, ATG13 (PMC4122595 F2)
ENDOG, TRADD, BAX, FADD, TRAF2, BID (PMC4123081 F1)
TRADD, BAX, FADD, TRAF2, BID (PMC4123468 F7)
SMAD3, COL1A1, SMAD2, SMAD4, SMAD7 (PMC4123471 F5)
ERCC1, POLN, POLK, XPA, REV1, XPC (PMC4123742 F3)
SHH, BOC, SMO, WNT5A, HHIP, WNT7B, WNT4 (PMC3677135 F2)
INSR, POMC, IRS2, LEPR, PDK1, AGRP, FOXO1 (PMC4124796 F1)
IRS1, MLST8, RICTOR, PDK1, MTOR (PMC5244562 F1)
IFITM3, CDX2, KRT4, SPRR2A, KLF4, FOXM1 (PMC4127075 F1)
GSK3B, WNT3A, WNT5A, WNT7A, WNT7B, RAC1, MUSK, WNT3 (PMC4127169 F2)
IRS1, RHEB, TSC2, ULK1, TSC1, PDK1, ATG5, ATG12 (PMC4127596 F1)
UVRAG, PINK1, TRAF6, USP13, HMGB1, TAB2, TAB1, VMP1 (PMC4127596 F2)
PRR5, MLST8, RICTOR, DEPTOR, MTOR, SGK1 (PMC4128044 F1)
RHEB, MLST8, TSC2, TSC1, RICTOR, PDK1, MTOR (PMC4128044 F2)
ATF2, GYPB, JUN, IRF3, IRF9, ISG15, IRF7, RIPK1 (PMC4128657 F5)
CTSB, CD4, IFNG, CANX, B2M, CALR, CIITA, TAPBP (PMC4128997 F2)
SRC, NR1I3, CA1, PGR, PDK1, VEGFA (PMC7672569 F2)
TGFB1, CD40, IL6, TSLP, TGFBI (PMC3062538 F5)
MYD88, SYK, NLRP3, RIPK2, TLR4 (PMC4130149 F1)
RIPK3, TRADD, FADD, MLKL, RIPK1, SOD2 (PMC4130149 F4)
PTPN2, STAT1, SUMO1, IFNG, PIAS1 (PMC4131037 F5)
FAAH, SRC, NR1I3, PANX1, CA1, TRPV1 (PMC6975291 F11)
BAD, TRADD, ATM, FADD, TRAF2, BID, IL3 (PMC4131167 F7)
MADD, XIAP, BAX, FADD, BID, DEDD (PMC4131183 F3)
CCR2, RAI1, CD40, CD48, VCAM1, MICA, ICAM1 (PMC4132269 F2)
INSR, IKBKB, KCNJ11, PIK3CA, MAPK1, GCK (PMC4544723 F7)
VHL, PI3, PTEN, RBX1-PS, PDK1, RBX1, MDM2 (PMC4132784 F7)
GALNT7, SMAD2, SP1, SEMA4D, PDCD4, PLG, CCN2, CCN1 (PMC4133953 F9)
